cell division site
Sus scrofa, Gene Ontology annotations

The eventual plane of cell division (also known as cell cleavage or cytokinesis) in a dividing cell. In Eukaryotes, the cleavage apparatus, composed of septin structures and the actomyosin contractile ring, forms along this plane, and the mitotic, or meiotic, spindle is aligned perpendicular to the division plane. In bacteria, the cell division site is generally located at mid-cell and is the site at which the cytoskeletal structure, the Z-ring, assembles.

Identifier: GO:0032153
Synonyms: cell division plane
Parent terms: is a cellular anatomical structure
Child terms with annotated genes: actomyosin contractile ring (3); cleavage furrow (42); equatorial cell cortex (1)
Aspect: cellular component
Evidence codes: IBA biological aspect of ancestor; IEA electronic annotation

Genes annotated directly (1):
- GTF2B (general transcription factor IIB): is active in, IEA

Genes annotated directly: is active in, IBA (10):
- SEPTIN14 (septin 14)
- SEPTIN4 (septin 4)
- SEPTIN9 (septin 9)
- FRY (FRY microtubule binding protein)
- SEPTIN5 (septin 5)
- SEPTIN10 (septin 10)
- SEPTIN2 (septin 2)
- SEPTIN1 (septin 1)
- SEPTIN11 (septin 11)
- SEPTIN7 (septin 7)

Further genes annotated to more specific terms (43):
- ANKRD45 (ankyrin repeat domain 45)
- ARF6 (ADP ribosylation factor 6)
- ARHGAP19 (Rho GTPase activating protein 19)
- CEP55 (centrosomal protein 55)
- DCTN3 (dynactin subunit 3)
- DIAPH3 (diaphanous related formin 3)
- ECT2 (epithelial cell transforming 2)
- EXOC7 (exocyst complex component 7)
- FSD1 (fibronectin type III and SPRY domain containing 1)
- HMCN1 (hemicentin 1)
- HMCN2 (hemicentin 2)
- HTR3A (5-hydroxytryptamine receptor 3A)
- LIMA1 (LIM domain and actin binding 1)
- MASTL (microtubule associated serine/threonine kinase like)
- MEN1 (menin 1)
- MYH2 (myosin, heavy chain 2, skeletal muscle, adult)
- MYH9 (myosin heavy chain 9)
- MYLK (myosin light chain kinase)
- NDE1 (nudE neurodevelopment protein 1)
- NF2 (NF2, moesin-ezrin-radixin like (MERLIN) tumor suppressor)
- PDXP (pyridoxal phosphatase)
- PKN1 (protein kinase N1)
- PKN2 (protein kinase N2)
- PLCD3 (phospholipase C delta 3)
- PLK4 (polo like kinase 4)
- PSD (pleckstrin and Sec7 domain containing)
- PSTPIP1 (proline-serine-threonine phosphatase interacting protein 1)
- RAB11A (RAB11A, member RAS oncogene family)
- RAB11FIP3 (RAB11 family interacting protein 3)
- RAB11FIP4 (RAB11 family interacting protein 4)
- RAB21 (RAB21, member RAS oncogene family)
- RACGAP1 (Rac GTPase activating protein 1)
- RALA (RAS like proto-oncogene A)
- RDX (radixin)
- RHOA (ras homolog family member A)
- RHOC (ras homolog family member C)
- RTKN (rhotekin)
- SPIRE2 (spire type actin nucleation factor 2)
- SSH1 (slingshot protein phosphatase 1)
- STAMBP (STAM binding protein)
- SVIL (supervillin)
- WDR73 (WD repeat domain 73)
- ZFYVE19 (zinc finger FYVE-type containing 19)
